PMC3709966-pone.0068376.s002.xls-HIF1A Table 3-Unnamed 2 HIF1A
Homo sapiens, Enrichr library Rummagene transcription factors

Study: PMC3709966
Set type: gene sets mined from supplementary tables of open-access papers
Resource: https://rummagene.com/

Genes (14):
ALDOA, TFRC, MMP1, VIM, GPI, TPI1, ITGB2, ACTA2, GAPDH, HK2, CTSD, HSPA5, ALDOC, NPM1
